positive regulation of pancreatic juice secretion
Macaca mulatta, Gene Ontology annotations

Any process that increases the rate, frequency or extent of pancreatic juice secretion, the regulated release of pancreatic juice by the exocrine pancreas into the upper part of the intestine.

Identifier: GO:0090187
Parent terms: is a positive regulation of secretion; is a positive regulation of digestive system process; is a regulation of pancreatic juice secretion
Regulates: positively regulates pancreatic juice secretion
Aspect: biological process
Evidence codes: IBA biological aspect of ancestor

Genes annotated directly (1):
- SCT (secretin): involved in, IBA
